Organism: Homo sapiens
Source: miEAA, NPInter precursor

microRNAs (10):
- hsa-mir-107
- hsa-mir-122
- hsa-mir-222
- hsa-mir-24-1
- hsa-mir-32
- hsa-mir-320a
- hsa-mir-421
- hsa-mir-448
- hsa-mir-6838
- hsa-mir-99a

microRNA set: ZHX1
